# telomere maintenance via recombination

Organism: Rattus norvegicus
Source: Gene Ontology annotations
Aspect: biological process
Evidence codes: IBA biological aspect of ancestor; IEA electronic annotation; ISO sequence orthology; ISS sequence or structural similarity

Any recombinational process that contributes to the maintenance of proper telomeric length.

Genes annotated directly (6):
- Nsmce2 (NSE2 SUMO ligase component of SMC5/6 complex): involved in, ISS; ISO
- Rad50 (RAD50 double strand break repair protein): involved in, IBA
- Rad51c (RAD51 paralog C): involved in, IEA; ISO
- Smc6 (structural maintenance of chromosomes 6): involved in, IEA; ISO
- Tep1 (telomerase associated protein 1): involved in, IBA; ISO
- Xrcc3 (X-ray repair cross complementing 3): involved in, IBA; IEA; ISO

Genes annotated directly: involved in, ISO (4):
- Brca2 (BRCA2, DNA repair associated)
- Rad51 (RAD51 recombinase)
- Rad51d (RAD51 paralog D)
- Smc5 (structural maintenance of chromosomes 5)

Further genes annotated to more specific terms (4):
- Ercc1 (ERCC excision repair 1, endonuclease non-catalytic subunit)
- Ercc4 (ERCC excision repair 4, endonuclease catalytic subunit)
- Xrcc1 (X-ray repair cross complementing 1)
- Xrcc4 (X-ray repair cross complementing 4)

Identifier: GO:0000722
Parent terms: is a telomere maintenance; is a mitotic recombination
Child terms with annotated genes: telomeric DNA-containing double minutes formation (4)
